# magnesium ion transport (GO:0015693)

Organism: Homo sapiens
Source: miEAA, GO Annotations indirect mature

microRNAs (280):
hsa-miR-106a-5p, hsa-miR-106b-5p, hsa-miR-1202, hsa-miR-1203, hsa-miR-122-5p, hsa-miR-1224-3p, hsa-miR-1229-3p, hsa-miR-124-3p, hsa-miR-1247-3p, hsa-miR-1250-3p, hsa-miR-1260a, hsa-miR-1260b, hsa-miR-1267, hsa-miR-128-3p, hsa-miR-1289, hsa-miR-129-5p, hsa-miR-1293, hsa-miR-1296-3p, hsa-miR-1303, hsa-miR-1304-3p, hsa-miR-1306-5p, hsa-miR-130a-3p, hsa-miR-130a-5p, hsa-miR-130b-3p, hsa-miR-130b-5p,
hsa-miR-1343-5p, hsa-miR-135b-3p, hsa-miR-142-3p, hsa-miR-143-3p, hsa-miR-143-5p, hsa-miR-1468-3p, hsa-miR-149-5p, hsa-miR-150-5p, hsa-miR-152-5p, hsa-miR-153-5p, hsa-miR-15a-5p, hsa-miR-16-5p, hsa-miR-17-5p, hsa-miR-181a-5p, hsa-miR-186-3p, hsa-miR-1913, hsa-miR-1914-5p, hsa-miR-192-5p, hsa-miR-194-3p, hsa-miR-19a-3p, hsa-miR-19b-3p, hsa-miR-203a-3p, hsa-miR-204-3p, hsa-miR-205-5p, hsa-miR-20a-5p,
hsa-miR-20b-5p, hsa-miR-210-5p, hsa-miR-211-3p, hsa-miR-212-5p, hsa-miR-215-5p, hsa-miR-216a-3p, hsa-miR-217-5p, hsa-miR-218-5p, hsa-miR-224-5p, hsa-miR-23a-3p, hsa-miR-23a-5p, hsa-miR-23b-3p, hsa-miR-23b-5p, hsa-miR-23c, hsa-miR-24-3p, hsa-miR-25-3p, hsa-miR-26b-5p, hsa-miR-301a-3p, hsa-miR-301b-3p, hsa-miR-30e-5p, hsa-miR-3124-3p, hsa-miR-3130-3p, hsa-miR-3130-5p, hsa-miR-3134, hsa-miR-3135b,
hsa-miR-3148, hsa-miR-3150a-3p, hsa-miR-3175, hsa-miR-3182, hsa-miR-3190-3p, hsa-miR-3192-5p, hsa-miR-3198, hsa-miR-32-5p, hsa-miR-3202, hsa-miR-323a-5p, hsa-miR-324-3p, hsa-miR-326, hsa-miR-330-5p, hsa-miR-331-3p, hsa-miR-335-3p, hsa-miR-3606-3p, hsa-miR-3609, hsa-miR-3613-3p, hsa-miR-3615, hsa-miR-363-3p, hsa-miR-363-5p, hsa-miR-3652, hsa-miR-3666, hsa-miR-3667-3p, hsa-miR-367-3p,
hsa-miR-367-5p, hsa-miR-3675-5p, hsa-miR-3681-3p, hsa-miR-3682-5p, hsa-miR-3686, hsa-miR-377-5p, hsa-miR-3914, hsa-miR-3934-5p, hsa-miR-3944-5p, hsa-miR-3972, hsa-miR-410-3p, hsa-miR-4252, hsa-miR-4257, hsa-miR-4270, hsa-miR-4284, hsa-miR-4292, hsa-miR-4294, hsa-miR-4295, hsa-miR-4308, hsa-miR-4309, hsa-miR-4314, hsa-miR-4325, hsa-miR-4423-5p, hsa-miR-4430, hsa-miR-4432,
hsa-miR-4441, hsa-miR-4446-5p, hsa-miR-4450, hsa-miR-4476, hsa-miR-4481, hsa-miR-4482-5p, hsa-miR-4483, hsa-miR-4485-5p, hsa-miR-450b-3p, hsa-miR-4534, hsa-miR-454-3p, hsa-miR-4640-5p, hsa-miR-4646-5p, hsa-miR-4652-3p, hsa-miR-4667-3p, hsa-miR-4668-5p, hsa-miR-4671-3p, hsa-miR-4676-5p, hsa-miR-4708-5p, hsa-miR-4713-3p, hsa-miR-4726-5p, hsa-miR-4742-3p, hsa-miR-4743-3p, hsa-miR-4745-5p, hsa-miR-4749-3p,
hsa-miR-4753-3p, hsa-miR-4755-3p, hsa-miR-4755-5p, hsa-miR-4757-5p, hsa-miR-4770, hsa-miR-4772-3p, hsa-miR-4779, hsa-miR-4796-3p, hsa-miR-485-3p, hsa-miR-491-5p, hsa-miR-496, hsa-miR-5006-3p, hsa-miR-5006-5p, hsa-miR-500b-3p, hsa-miR-504-3p, hsa-miR-513a-3p, hsa-miR-513c-3p, hsa-miR-5187-5p, hsa-miR-5193, hsa-miR-5196-3p, hsa-miR-519a-3p, hsa-miR-519b-3p, hsa-miR-519c-3p, hsa-miR-519d-3p, hsa-miR-526b-3p,
hsa-miR-539-3p, hsa-miR-541-3p, hsa-miR-541-5p, hsa-miR-548ah-5p, hsa-miR-548aj-5p, hsa-miR-548av-3p, hsa-miR-548aw, hsa-miR-548e-5p, hsa-miR-548f-5p, hsa-miR-548g-5p, hsa-miR-548u, hsa-miR-548x-5p, hsa-miR-552-3p, hsa-miR-552-5p, hsa-miR-5584-5p, hsa-miR-5696, hsa-miR-5698, hsa-miR-575, hsa-miR-579-3p, hsa-miR-580-5p, hsa-miR-6073, hsa-miR-6077, hsa-miR-6086, hsa-miR-6088, hsa-miR-6134,
hsa-miR-619-5p, hsa-miR-638, hsa-miR-6501-3p, hsa-miR-6501-5p, hsa-miR-6506-5p, hsa-miR-6508-3p, hsa-miR-6514-5p, hsa-miR-654-5p, hsa-miR-660-3p, hsa-miR-664b-3p, hsa-miR-664b-5p, hsa-miR-6731-5p, hsa-miR-6744-3p, hsa-miR-6744-5p, hsa-miR-6745, hsa-miR-6748-5p, hsa-miR-6749-3p, hsa-miR-6754-5p, hsa-miR-6756-5p, hsa-miR-6757-3p, hsa-miR-6760-5p, hsa-miR-6763-5p, hsa-miR-6766-5p, hsa-miR-6776-5p, hsa-miR-6778-3p,
hsa-miR-6780a-3p, hsa-miR-6791-5p, hsa-miR-6795-3p, hsa-miR-6801-5p, hsa-miR-6807-3p, hsa-miR-6807-5p, hsa-miR-6812-3p, hsa-miR-6825-5p, hsa-miR-6826-3p, hsa-miR-6843-3p, hsa-miR-6845-3p, hsa-miR-6847-3p, hsa-miR-6848-3p, hsa-miR-6857-5p, hsa-miR-6861-5p, hsa-miR-6876-5p, hsa-miR-6878-3p, hsa-miR-6880-5p, hsa-miR-6881-3p, hsa-miR-6887-3p, hsa-miR-6890-3p, hsa-miR-6890-5p, hsa-miR-6894-5p, hsa-miR-6895-5p, hsa-miR-7-5p,
hsa-miR-7111-3p, hsa-miR-7113-3p, hsa-miR-7113-5p, hsa-miR-7152-5p, hsa-miR-7154-3p, hsa-miR-7161-5p, hsa-miR-744-3p, hsa-miR-7515, hsa-miR-760, hsa-miR-765, hsa-miR-766-5p, hsa-miR-769-3p, hsa-miR-7703, hsa-miR-7847-3p, hsa-miR-7854-3p, hsa-miR-8055, hsa-miR-8057, hsa-miR-8082, hsa-miR-8084, hsa-miR-8085, hsa-miR-876-3p, hsa-miR-877-3p, hsa-miR-9-5p, hsa-miR-92a-3p, hsa-miR-92b-3p,
hsa-miR-93-5p, hsa-miR-939-5p, hsa-miR-9500, hsa-miR-96-5p, hsa-miR-98-5p
